malathion
Homo sapiens, DSigDB

Evidence: approved drug, ChEMBL activity

Targets (4):
- CYP3A4 (cytochrome P450 family 3 subfamily A member 4): Potency 1000.0 nM
- HSD17B10 (hydroxysteroid 17-beta dehydrogenase 10): Potency 31622.8 nM
- NFE2L2 (NFE2 like bZIP transcription factor 2): Potency 48557.7 nM
- VDR (vitamin D receptor): Potency 28183.8 nM
